Organism: Homo sapiens
Source: Harmonizome dataset Pathway Commons Protein-Protein Interactions
Set type: interacting protein
Association: protein-protein associations from low-throughput or high-throughput protein-protein interaction data
Measurement: association by data aggregation

Genes (9):
ACD HSP90AA1 HSPA4 HSPA8 NUB1 POT1 TINF2 UBA6 UBD

Set: AIPL1
aryl hydrocarbon receptor interacting protein-like 1. Leber congenital amaurosis (LCA) is the most severe inherited retinopathy with the earliest age of onset and accounts for at least 5% of all inherited retinal diseases. Affected individuals are diagnosed at birth or in the first few months of life with nystagmus, severely impaired vision or blindness and an abnormal or flat electroretinogram. The photoreceptor/pineal-expressed gene, AIPL1, encoding aryl-hydrocarbon interacting protein-like 1, is located within the LCA4 candidate region. The encoded protein contains three tetratricopeptide motifs, consistent with chaperone or nuclear transport activity. Mutations in this gene may cause approximately 20% of recessive LCA. Alternative splicing results in multiple transcript variants. [provided by RefSeq, Jan 2014] (NCBI Entrez Gene Database, 23746)
Link: http://www.ncbi.nlm.nih.gov/gene/23746
